Disease: triple-negative breast cancer
Species: Drosophila melanogaster
Database: Alliance of Genome Resources disease annotations
Description: A breast cancer that is characterized by the absence of estrogen, progresterone and HER2 (EBBR2) receptors.
Identifier: DOID:0060081
Synonyms: HR-/HER2- breast cancer; HR-negative/HER2-negative breast cancer; human epidermal growth factor receptor 2 negative/hormone receptor negative breast cancer; TNBC; triple-negative breast cancer (TNBC / HR-/HER2-); triple-receptor negative breast cancer
Parent terms: is a HER2 negative breast cancer; is a hormone receptor-negative breast cancer
Evidence codes: IEA electronic annotation

Associated genes (7):
- Utx (Utx histone demethylase): implicated via orthology, IEA based on KDM6A (Hsa)
- p53 (p53): marker via orthology, IEA based on TP73 (Hsa)
- Atg1 (Autophagy-related 1): implicated via orthology, IEA based on ATG1 (Sce)
- Frmd5 (FERM domain containing): implicated via orthology, IEA based on Frmd3 (Mmu)
- B-H1 (BarH1): marker via orthology, IEA based on BARHL1 (Hsa)
- Aduk (Another Drosophila Unc-51-like kinase): implicated via orthology, IEA based on ATG1 (Sce)
- B-H2 (BarH2): marker via orthology, IEA based on BARHL1 (Hsa)
